GO0017048 rho gtpase binding
Homo sapiens, miEAA, miRWalk GO mature

microRNAs (63):
hsa-miR-182-5p, hsa-miR-125b-5p, hsa-miR-215-5p, hsa-miR-93-5p, hsa-miR-661, hsa-miR-615-3p, hsa-miR-92b-3p, hsa-miR-559, hsa-let-7b-5p, hsa-miR-205-5p, hsa-miR-23b-3p, hsa-miR-10a-5p, hsa-miR-328-3p, hsa-miR-185-5p, hsa-miR-17-3p, hsa-miR-26b-5p, hsa-miR-7-5p, hsa-miR-155-5p, hsa-miR-124-3p, hsa-miR-99b-3p, hsa-miR-192-5p, hsa-miR-222-3p, hsa-miR-132-3p, hsa-miR-92a-3p, hsa-miR-18a-5p,
hsa-miR-423-3p, hsa-miR-19b-3p, hsa-miR-484, hsa-miR-96-5p, hsa-miR-331-3p, hsa-miR-145-5p, hsa-miR-16-5p, hsa-let-7e-5p, hsa-miR-27b-3p, hsa-miR-214-3p, hsa-miR-10b-5p, hsa-miR-766-3p, hsa-miR-23a-3p, hsa-miR-221-3p, hsa-miR-595, hsa-miR-21-5p, hsa-miR-30c-5p, hsa-miR-1229-3p, hsa-miR-744-5p, hsa-miR-20a-5p, hsa-miR-193b-3p, hsa-miR-130b-5p, hsa-miR-941, hsa-miR-149-5p, hsa-miR-1-3p,
hsa-miR-99a-5p, hsa-miR-324-5p, hsa-miR-320b, hsa-miR-34a-5p, hsa-miR-877-3p, hsa-miR-335-5p, hsa-miR-196a-5p, hsa-miR-27a-3p, hsa-miR-92b-5p, hsa-miR-320a-3p, hsa-miR-378a-3p, hsa-miR-200c-3p, hsa-miR-31-5p
